ESCRT I complex
Drosophila melanogaster, Gene Ontology annotations

An endosomal sorting complex required for transport. It consists of the class E vacuolar protein sorting (Vps) proteins and interacts with ubiquitinated cargoes.

Identifier: GO:0000813
Parent terms: is a ESCRT complex; is a membrane protein complex; part of endosome membrane
Aspect: cellular component
Evidence codes: IBA biological aspect of ancestor; IDA direct assay; IEA electronic annotation; ISS sequence or structural similarity; NAS non-traceable author statement

Genes annotated directly (6):
- CG10435 (uncharacterized protein): part of, IEA; IBA
- Mvb12 (Multivesicular body subunit 12): part of, NAS PMID:19571114; IEA; IBA; ISS PMID:19571114
- TSG101 (Tumor susceptibility gene 101): part of, IDA PMID:15728719; NAS PMID:19571114; IBA; ISS PMID:19571114
- Vps28 (Vacuolar protein sorting 28): part of, IDA PMID:15728719; NAS PMID:19571114; IEA; IBA; 1 more
- Vps37B (Vacuolar protein sorting 37B): part of, NAS PMID:19571114; IBA; IEA; ISS PMID:19571114
- Vsp37A (Vacuolar protein sorting 37A): part of, NAS PMID:19571114; IBA; IEA; ISS PMID:19571114
